DNA protection
Saccharomyces cerevisiae S288C, Gene Ontology annotations

Any process in which DNA is protected from damage by, for example, oxidative stress.

Identifier: GO:0042262
Parent terms: is a DNA metabolic process; is a cellular response to stress
Aspect: biological process
Evidence codes: IMP mutant phenotype

Genes annotated directly (2):
- TSA1 (thioredoxin peroxidase TSA1): involved in, IMP PMID:19543365
- SRS2 (DNA helicase SRS2): involved in, IMP PMID:31168653
